# RHOXF1 (Rhox homeobox family member 1)

Organism: Homo sapiens
Source: ChEA3 tissue library, ovary
Content: genes co-expressed with the factor in samples of this tissue

Co-expressed genes (300):
OR2V2, RP11-452D12.1, PAWRP1, IGHV1OR21-1, OR7E10P, RYKP1, OR7E108P, FAM151B, CH17-212P11.8, IGHVII-26-2, PAX5, RP11-372K20.1, ZNF837, ALOX15P2, RP11-178L8.4, STK32A, AC004870.5, AL590762.11, CCDC60, TNRC18P3, NTRK1, RP11-812E19.12, RP11-759A9.2, SIDT1, IGKV3OR2-268,
PTMAP1, AC006539.3, RP11-127H13.1, OR52M2P, RP11-16P20.2, TMCC1, PRRT2, HMGB3P30, CSNK1A1P1, NCF1, IGHV7-27, ARAP3, RP11-220H4.2, SDHAP3, HECTD3, AC254560.1, CLCN4, AQP10, PLEKHH3, AC118758.1, RTL8B, NOP14, RPEP2, OR7G3, GPRIN2,
CMB9-22P13.1, PHF23, RAP1BP2, KCNMB1, FHAD1, RP11-274M17.2, RP1-317E23.6, C22orf23, PCDHGC4, EVI5, AC079753.4, CAMK1G, TBP, EEF1B2P5, PIK3C3, TPSAB1, PCDHA11, FAXDC2, USP17L23, RP11-1094M14.8, AP000705.6, RP11-505K1.1, DUSP8P5, ANKLE1, MUC20,
WDR87, PROS2P, B9D2, BBS5, NOS2, ISL1, GPAA1P2, ROGDI, IGKV3-7, ZNF648, IGLC6, ATOH8, ASPSCR1, KDM8, ENHO, RP11-96C23.11, GS1-259H13.7, NENFP2, IGHV3-13, PIRT, RP11-353N4.5, AC006042.8, IGHV1-2, AOAH, EEF1B2P1,
SPAG16, RP11-1166P10.8, VTA1P2, ZNF414, MARS1, PLBD2, RP11-474N8.9, AGAP14P, HSD3BP3, TOX4, ARL4AP1, DOK6, ST13P6, AP003068.18, IGLV2-28, CCDC120, RHBDL2, BEND5, CD163L1, SMARCC2, COL11A2, IGHV7-34-1, OR1K1, GP2, OR9K1P,
LPO, PRELID1P4, ERG, CFAP100, OR5BH1P, PIANP, IGHV1-45, CTIF, DEF8, AC121251.1, RP11-815I22.1, SHISA4, MIDN, PLD2, GOLGA8M, KLF2P4, RP11-348A7.1, LDHBP1, CHAF1A, MRPS31P4, DHX58, ACBD6, RPL26P9, ZNF334, LRP8,
GCFC2, RPL18AP2, PCDHAC2, IGKV1-16, RP11-206L10.8, CRACD, SMIM11B, CIDEC, IL18BP, CNOT11, CWC15, NCDN, GLB1L3, TRAF3, SLC45A1, SHCBP1L, MICAL3, BEST4, ZC3H12A, ZMYND8, MCOLN1, OR2F2, FCRL3, COX20P1, ZBED5,
EMC7, RP11-24C14.1, MX1, SNX18P9, GABRA4, IGLVI-70, PLCXD3, DDX23, MTND1P28, SLC2A3P2, RPS27P15, ANKRD17, RP11-443F16.1, AC083875.2, ANKDD1B, HNRNPA1P7, WNT8A, ANOS1, FBXL14, MTND1P2, AC005838.2, RP11-382B18.3, IGLC5, RP11-361M4.1, AKR7L,
TYW2, FOXD2, CDC42EP5, IGHV2-70, FAM220A, DRC12, ZBP1, PEX14, BNIPL, PATL2, ACAA1, FGF9, PRKCE, LETM1P2, AGAP7P, EMILIN2, ADGRF2P, HRK, GPRC5C, FDFT1, NDUFA3P2, LRRC8B, VWA5B1, MMP15, RAB1C,
ADCY4, NBPF26, RP11-126O22.11, PDP2, MATCAP1, IGKV2D-30, CORO1A, WFDC8, IL1RAPL1, ZNF321P, AVPR1A, EIF3LP1, RP11-157G21.2, PCDHGA2, PSKH1, RLIMP2, RP11-1007J8.1, RP11-632K20.6, RP11-517P14.7, ARHGEF9, PDE4C, YPEL5P1, PLAC8L1, ZNF552, ZNF226,
CENPUP2, AL513412.1, C1QTNF1, SIGLEC8, LZTS2, POLR1B, HNRNPA1P1, SCAMP5, SLC30A3, CCDC180, IGIP, EFNB1, EIF2S2P5, IGHV1OR15-1, RP11-294C11.4, TASL, TRIM25, DHX38, MST1R, ROR1, KLF8, BTBD19, GAPDHP39, THUMPD3P1, LMNTD1,
NBEAP3, ISM1, ST13P18, CBLN4, RP1-130L23.1, ST13P3, PTMA, RP11-295H24.3, ZNF335, MYO1G, RPS10-NUDT3, ITGB7, WT1, WTIP, SPMIP11, N4BP1, TRAV19, AC010980.2, AC113404.1, AC233755.1, SMUG1, MANBA, ARHGEF35, SLC30A1, FIBIN
